Organism: Homo sapiens
Source: Enrichr library Pfam InterPro Domains
Set type: genes whose proteins contain a domain or belong to a family
Resource: ftp://ftp.ebi.ac.uk/pub/databases/interpro/

Genes (17):
- ADGRF5 (adhesion G protein-coupled receptor F5)
- AGRN (agrin)
- HSPG2 (heparan sulfate proteoglycan 2)
- IMPG1 (interphotoreceptor matrix proteoglycan 1)
- IMPG2 (interphotoreceptor matrix proteoglycan 2)
- IPR000082
- MUC1 (mucin 1, cell surface associated)
- MUC13 (mucin 13, cell surface associated)
- MUC16 (mucin 16, cell surface associated)
- MUC17 (mucin 17, cell surface associated)
- ST14 (ST14 transmembrane serine protease matriptase)
- TMPRSS11A (transmembrane serine protease 11A)
- TMPRSS11D (transmembrane serine protease 11D)
- TMPRSS11E (transmembrane serine protease 11E)
- TMPRSS11F (transmembrane serine protease 11F)
- TMPRSS15 (transmembrane serine protease 15)
- UMODL1 (uromodulin like 1)

Gene list: SEA
